Organism: Mus musculus
Source: Mouse Genome Informatics, Mammalian Phenotype annotations of single-gene genotypes

Genes whose perturbation gives this phenotype (19):
- Nme5 (NME/NM23 family member 5): Nme5<tm1Lex>/Nme5<tm1Lex> PMID:21746835
- Jam3 (junction adhesion molecule 3): Jam3<tm1Rha>/Jam3<tm1Rha> PMID:23029139
- Anxa7 (annexin A7): Anxa7<tm1Pll>/Anxa7<tm1Pll> PMID:10570150
- Birc6 (baculoviral IAP repeat-containing 6): Birc6<tm1Sjen>/Birc6<tm1Sjen> PMID:15485903
- Runx1 (runt related transcription factor 1): Runx1<tm1Dow>/Runx1<tm1Dow> PMID:8565077; Runx1<tm1Sata>/Runx1<tm1Sata> PMID:10943840; Runx1<tm2Dow>/Runx1<+> PMID:9558367; 4 more
- Braf (B-Raf proto-oncogene, serine/threonine kinase): Braf<tm1Zim>/Braf<tm1Zim> PMID:9207797
- Kif27 (kinesin family member 27): Kif27<Gt(OST441915)Lex>/Kif27<Gt(OST441915)Lex> PMID:21746835
- Cfap54 (cilia and flagella associated protein 54): Cfap54<Gt(IST10309B2)Tigm>/Cfap54<Gt(IST10309B2)Tigm> PMID:26224312
- Trp53bp2 (transformation related protein 53 binding protein 2): Trp53bp2<tm1Xlu>/Trp53bp2<tm1Xlu> PMID:27447114
- Cbfb (core binding factor beta): Cbfb<tm1Tno>/Cbfb<tm1Tno> PMID:9159135; Cbfb<tm1Spe>/Cbfb<tm1Spe> PMID:8929538; Cbfb<tm1Ppl>/Cbfb<+> PMID:8929537
- Ube4b (ubiquitination factor E4B): Ube4b<tm1Kei>/Ube4b<tm1Kei> PMID:16314518
- Psen1 (presenilin 1): Psen1<tm1Pcw>/Psen1<tm1Pcw> PMID:9153393
- Rala (Ras like proto-oncogene A): Rala<tm1a(EUCOMM)Wtsi>/Rala<tm1a(EUCOMM)Wtsi>
- Adgra2 (adhesion G protein-coupled receptor A2): Adgra2<tm1.2Bstc>/Adgra2<tm1.2Bstc> PMID:21421844
- Llgl1 (LLGL1 scribble cell polarity complex component): Llgl1<tm1.1Vv>/Llgl1<tm1.1Vv> PMID:15037549
- Ulk4 (unc-51-like kinase 4): Ulk4<tm1Lex>/Ulk4<tm1Lex> PMID:21746835
- Fli1 (Fli1 proto-oncogene, ETS transcription factor): Fli1<tm1Dkw>/Fli1<tm1Dkw> PMID:10891501
- Trp73 (transformation related protein 73): Trp73<tm1Fmc>/Trp73<tm1Fmc> PMID:10716451
- E2f5 (E2F transcription factor 5): E2f5<tm1Dli>/E2f5<tm1Dli> PMID:9553039

Phenotype: intraventricular hemorrhage
bleeding into the brain ventricles
Identifier: MP:0001917
Synonyms: intraventricular bleeding; intraventricular haemorrhage
Parent terms: is a intracerebral hemorrhage
